Organism: Saccharomyces cerevisiae
Source: YeastEnrichr library GO Biological Process 2018
Set type: genes annotated to a Gene Ontology biological process

Genes (66):
- HCR1 (translation initiation factor eIF3 core subunit j)
- RBG1 (GTP-binding protein RBG1)
- RBG2 (Rbg2p)
- RML2 (mitochondrial 54S ribosomal protein uL2m RML2)
- RPL10 (60S ribosomal protein uL16 RPL10)
- RPL15A (60S ribosomal protein eL15 RPL15A)
- RPL15B (60S ribosomal protein eL15 RPL15B)
- RPL16A (60S ribosomal protein uL13 RPL16A)
- RPL16B (60S ribosomal protein uL13 RPL16B)
- RPL17A (60S ribosomal protein uL22 RPL17A)
- RPL17B (60S ribosomal protein uL22 RPL17B)
- RPL1A (60S ribosomal protein uL1 RPL1A)
- RPL1B (60S ribosomal protein uL1 RPL1B)
- RPL20A (60S ribosomal protein eL20 RPL20A)
- RPL20B (60S ribosomal protein eL20 RPL20B)
- RPL21A (60S ribosomal protein eL21 RPL21A)
- RPL21B (60S ribosomal protein eL21 RPL21B)
- RPL25 (60S ribosomal protein uL23 RPL25)
- RPL27A (60S ribosomal protein eL27 RPL27A)
- RPL27B (60S ribosomal protein eL27 RPL27B)
- RPL28 (60S ribosomal protein uL15 RPL28)
- RPL29 (60S ribosomal protein eL29 RPL29)
- RPL2A (60S ribosomal protein uL2 RPL2A)
- RPL2B (60S ribosomal protein uL2 RPL2B)
- RPL3 (60S ribosomal protein uL3 RPL3)
- RPL30 (60S ribosomal protein eL30 RPL30)
- RPL31A (60S ribosomal protein eL31 RPL31A)
- RPL31B (60S ribosomal protein eL31 RPL31B)
- RPL33A (60S ribosomal protein eL33 RPL33A)
- RPL33B (60S ribosomal protein eL33 RPL33B)
- RPL43A (60S ribosomal protein eL43 RPL43A)
- RPL43B (60S ribosomal protein eL43 RPL43B)
- RPL4A (60S ribosomal protein uL4 RPL4A)
- RPL4B (60S ribosomal protein uL4 RPL4B)
- RPL5 (60S ribosomal protein uL18 RPL5)
- RPL9A (60S ribosomal protein uL6 RPL9A)
- RPL9B (60S ribosomal protein uL6 RPL9B)
- RPM2 (ribonuclease P)
- RPP1A (ribosomal protein P1 RPP1A)
- RPP1B (ribosomal protein P1 RPP1B)
- RPS10A (40S ribosomal protein eS10 RPS10A)
- RPS10B (40S ribosomal protein eS10 RPS10B)
- RPS11A (40S ribosomal protein uS17 RPS11A)
- RPS11B (40S ribosomal protein uS17 RPS11B)
- RPS18A (40S ribosomal protein uS13 RPS18A)
- RPS18B (40S ribosomal protein uS13 RPS18B)
- RPS19A (40S ribosomal protein eS19 RPS19A)
- RPS19B (40S ribosomal protein eS19 RPS19B)
- RPS1A (40S ribosomal protein eS1 RPS1A)
- RPS1B (40S ribosomal protein eS1 RPS1B)
- RPS20 (40S ribosomal protein uS10 RPS20)
- RPS22A (40S ribosomal protein uS8 RPS22A)
- RPS22B (40S ribosomal protein uS8 RPS22B)
- RPS24A (40S ribosomal protein eS24 RPS24A)
- RPS24B (40S ribosomal protein eS24 RPS24B)
- RPS3 (40S ribosomal protein uS3 RPS3)
- RPS5 (40S ribosomal protein uS7 RPS5)
- RPS6B (40S ribosomal protein eS6 RPS6B)
- RPS7A (40S ribosomal protein eS7 RPS7A)
- RPS7B (40S ribosomal protein eS7 RPS7B)
- RPS8A (40S ribosomal protein eS8 RPS8A)
- RPS8B (40S ribosomal protein eS8 RPS8B)
- SLH1 (RNA helicase)
- TIF3 (Tif3p)
- TMA46 (translation machinery-associated protein TMA46)
- TMA7 (Tma7p)

Gene list: cytoplasmic translation (GO:0002181)
